Relations of Homo sapiens GLOD5 in curated interaction databases, through Pathway Commons

GLOD5 interacts with HDAC6 (IntAct/BioGRID) [PMID 26496610].